# intramolecular transferase activity

Organism: Xenopus tropicalis
Source: Gene Ontology annotations
Aspect: molecular function
Evidence codes: IEA electronic annotation

Catalysis of the transfer of a functional group from one position to another within a single molecule.

Genes annotated directly (2):
- lss (lanosterol synthase (2,3-oxidosqualene-lanosterol cyclase)): enables, IEA
- mmut (methylmalonyl-CoA mutase): enables, IEA

Further genes annotated to more specific terms (24):
pgm5 pgam2 pusl1 pgm2 LOC100490752 pgm1 pgm2l1 pmm2 dkc1 pus7l bpgm trub1 pgam1 rpusd2 pus1 pmm1 trub2 pgm3 pus7 pus10 pus3 rpusd3 rpusd1 rpusd4

Identifier: GO:0016866
Synonyms: mutase activity
Parent terms: is a isomerase activity
Child terms with annotated genes: methylmalonyl-CoA mutase activity (1); pseudouridine synthase activity (14); intramolecular phosphotransferase activity (10); oxidosqualene cyclase activity (1)
